blood vessel development
Canis lupus familiaris, Gene Ontology annotations

The process whose specific outcome is the progression of a blood vessel over time, from its formation to the mature structure. The blood vessel is the vasculature carrying blood.

Identifier: GO:0001568
Parent terms: is a animal gross anatomical part developmental process; part of vasculature development
Child terms with annotated genes: blood vessel maturation (3); blood vessel morphogenesis (169); placenta blood vessel development (2); blood vessel endothelial cell differentiation (2); artery development (35); venous blood vessel development (8); coronary vasculature development (9); glomerulus vasculature development (14)
Aspect: biological process
Evidence codes: IBA biological aspect of ancestor; IEA electronic annotation; ISS sequence or structural similarity

Genes annotated directly (4):
- BMPER (BMP binding endothelial regulator): involved in, IBA
- BMPR2 (bone morphogenetic protein receptor type 2): involved in, IBA; IEA
- PTEN (phosphatase and tensin homolog): involved in, IBA
- RAPGEF2 (Rap guanine nucleotide exchange factor 2): involved in, ISS

Genes annotated directly: involved in, IEA (9):
ANGPT1 COL1A1 FOXF1 FOXS1 LOC609557 NPR2 PDGFRB STRA6 TCF7L2

Further genes annotated to more specific terms (174):
A0A8I3RUT4 ACKR3 ACTA2 ACVRL1 ADGRA2 ADIPOR2 ADM2 ADTRP AMOT AMOTL1 AMOTL2 ANGPT2 ANGPTL3 APOLD1 AQP1 BCAM BMP4 BMPR1A C1GALT1 CALCRL CALD1 CCM2 CCM2L CD34 CD93
CDH13 CDH5 CHRD COL18A1 COL4A1 CRIPTO CUL7 DDIT3 DLL4 E2F7 E2F8 EDN1 EDNRA EFEMP2 EFNB2 EGF EGFL7 EGR3 EHD4 EIF2AK3 ENG EPAS1 EPHA2 EPHB1 EPHB2
EPHB3 EPHB4 ESM1 FBN1 FLT1 FLT4 FOXH1 FOXN1 FZD4 GATA2 GATA6 GDF2 GJA5 GLMN GNAI2 GPLD1 GREM1 HAS2 HEY1 HEY2 HOXA1 HOXA3 HOXA7 HOXB13 HPSE
ITGA2B ITGA5 ITGAV ITGB1BP1 ITGB8 JAG1 JAG2 JAM3 JMJD6 KDR LAMA1 LEP LEPR LOC100856339 LOC111092907 LOC111093726 LOC609612 LOX LRP5 MCAM MED1 MEIS1 MESP1 MIA3 MICALL1
MINAR2 MMRN2 MYH9 MYLK NAXE NDNF NGFR NKX3-1 NOG NOTCH1 NOTCH2 NPPC NRARP NRCAM NRP1 NRP2 NUCLEOLIN OSR1 PACSIN2 PAXIP1 PDCL3 PDGFA PDGFB PDGFRA PECAM1
PGF PKD2 PKNOX1 PLXND1 PRCP PROX1 PTK2B PTPRB RAMP1 RAMP2 RASA1 RASIP1 RECK RNF213 ROBO4 S1PR1 SAT1 SCG2 SCN11A SEMA3C SEMA3E SERPINE1 SERPINF2 SFRP2 SLC31A1
SMAD7 SOX17 SOX18 SOX4 SPRED1 SRF SYK TBX2 TBX20 TBX4 TCF21 TEK TFAP2B TGFB1 TGFB2 TGFBI TGFBR2 THBS1 THY1 TMEM201 VEGFA VEGFB VEGFC VEGFD
